Organism: Mus musculus
Source: miEAA, GO Annotations indirect mature

microRNAs (1):
mmu-miR-129-5p

microRNA set: histidine-tRNA ligase activity (GO:0004821)
